Organism: Homo sapiens
Source: Probes & Drugs

Targets (26):
- FLT3 (fms related receptor tyrosine kinase 3): inhibitor; biochemical pActivity 6.67
- KDR (kinase insert domain receptor): inhibitor; biochemical pActivity 8.11
- PDGFRA (platelet derived growth factor receptor alpha): biochemical pActivity 7.56
- CDK2 (cyclin dependent kinase 2): biochemical pActivity 4.75
- SRC (SRC proto-oncogene, non-receptor tyrosine kinase): biochemical pActivity 6.27
- MUSK (muscle associated receptor tyrosine kinase): inhibitor
- KIT (KIT proto-oncogene, receptor tyrosine kinase): inhibitor
- DDR2 (discoidin domain receptor tyrosine kinase 2): inhibitor; biochemical pActivity 6.28
- PDGFRB (platelet derived growth factor receptor beta): biochemical pActivity 7.56
- EGFR (epidermal growth factor receptor): biochemical pActivity 5.0
- EPHB6 (EPH receptor B6): inhibitor; biochemical pActivity 6.0
- RIPK1 (receptor interacting serine/threonine kinase 1): inhibitor; biochemical pActivity 7.89; cellular pActivity 7.2
- TEK (TEK receptor tyrosine kinase): inhibitor; biochemical pActivity 7.87; cellular pActivity 7.74
- NTRK1 (neurotrophic receptor tyrosine kinase 1): inhibitor
- AKT3 (AKT serine/threonine kinase 3): biochemical pActivity 4.76
- CSF1R (colony stimulating factor 1 receptor): biochemical pActivity 7.41
- AURKB (aurora kinase B): inhibitor; biochemical pActivity 5.86
- GSK3B (glycogen synthase kinase 3 beta): biochemical pActivity 5.66
- FLT1 (fms related receptor tyrosine kinase 1): biochemical pActivity 8.09
- RET (ret proto-oncogene): inhibitor; biochemical pActivity 7.77
- PK6: biochemical pActivity 8.28
- EPHA7 (EPH receptor A7): inhibitor; biochemical pActivity 5.75
- FLT4 (fms related receptor tyrosine kinase 4): inhibitor; biochemical pActivity 6.94
- JAK2 (Janus kinase 2): inhibitor; biochemical pActivity 6.06
- DDR1 (discoidin domain receptor tyrosine kinase 1): inhibitor; biochemical pActivity 6.91
- GSK3A (glycogen synthase kinase 3 alpha): biochemical pActivity 5.66

Compound: GW770249X
